Organism: Homo sapiens
Source: TISSUES (Jensen lab), knowledge channel; confidence from 1 to 5
Aspect: BrendaTissueOBO

Genes annotated directly: confidence 4, UniProtKB-RC (23):
- ACADS (acyl-CoA dehydrogenase short chain)
- AGRN (agrin)
- AQP1 (aquaporin 1 (Colton blood group))
- ARMS2 (age-related maculopathy susceptibility 2)
- ATOH8 (atonal bHLH transcription factor 8)
- ATP1A1 (ATPase Na+/K+ transporting subunit alpha 1)
- ATP1B1 (ATPase Na+/K+ transporting subunit beta 1)
- ATP1B2 (ATPase Na+/K+ transporting subunit beta 2)
- BCO1 (beta-carotene oxygenase 1)
- CD44 (CD44 molecule (IN blood group))
- CLTB (clathrin light chain B)
- COG2 (component of oligomeric golgi complex 2)
- ENTREP2 (endosomal transmembrane epsin interactor 2)
- FKBP8 (FKBP prolyl isomerase 8)
- FN1 (fibronectin 1)
- GOLGB1 (golgin B1)
- LRP12 (LDL receptor related protein 12)
- NELFE (negative elongation factor complex member E)
- RAI14 (retinoic acid induced 14)
- RPE65 (retinoid isomerohydrolase RPE65)
- SLC24A5 (solute carrier family 24 member 5)
- SLC6A6 (solute carrier family 6 member 6)
- VCAM1 (vascular cell adhesion molecule 1)

Term: retinal pigment epithelium
The pigment cell layer that nourishes the retinal cells, located just outside the retina and attached to the choroid.
Identifier: BTO:0001177
Parent terms: is a epithelium; part of retina
